Organism: Homo sapiens
Source: miEAA, miRTarBase mature

microRNAs (10):
hsa-miR-24-3p, hsa-miR-4325, hsa-miR-6499-5p, hsa-miR-7113-3p, hsa-miR-4284, hsa-miR-4793-3p, hsa-miR-6850-3p, hsa-miR-7977, hsa-miR-6752-3p, hsa-miR-3178

microRNA set: MBOAT1
